BICRA (BRD4 interacting chromatin remodeling complex associated protein) (part 2 of 3)
Homo sapiens, GTRD 20.06

Method: at least one ChIP-seq meta-cluster of the factor in the promoter, -1000 to +100 bp from the transcription start site

Bound genes, continued:
ENSG00000253981 ENSG00000254275 ENSG00000254279 ENSG00000254333 ENSG00000254363 ENSG00000254635 ENSG00000254699 ENSG00000254732 ENSG00000254762 ENSG00000254779 ENSG00000254791 ENSG00000254842 ENSG00000254854 ENSG00000254929 ENSG00000254979 ENSG00000255054 ENSG00000255073 ENSG00000255139 ENSG00000255159 ENSG00000255254 ENSG00000255267 ENSG00000255400 ENSG00000255443 ENSG00000255465 ENSG00000255508
ENSG00000255517 ENSG00000255518 ENSG00000255533 ENSG00000255568 ENSG00000255606 ENSG00000255760 ENSG00000255790 ENSG00000255835 ENSG00000255872 ENSG00000255921 ENSG00000255966 ENSG00000255992 ENSG00000256028 ENSG00000256083 ENSG00000256164 ENSG00000256206 ENSG00000256377 ENSG00000256448 ENSG00000256514 ENSG00000256540 ENSG00000256566 ENSG00000256591 ENSG00000256594 ENSG00000256632 ENSG00000256646
ENSG00000256826 ENSG00000256950 ENSG00000256951 ENSG00000256966 ENSG00000257065 ENSG00000257155 ENSG00000257221 ENSG00000257389 ENSG00000257433 ENSG00000257488 ENSG00000257489 ENSG00000257531 ENSG00000257767 ENSG00000257800 ENSG00000257808 ENSG00000257830 ENSG00000257878 ENSG00000257883 ENSG00000258017 ENSG00000258082 ENSG00000258230 ENSG00000258256 ENSG00000258285 ENSG00000258325 ENSG00000258384
ENSG00000258404 ENSG00000258446 ENSG00000258457 ENSG00000258465 ENSG00000258503 ENSG00000258529 ENSG00000258568 ENSG00000258633 ENSG00000258658 ENSG00000258665 ENSG00000258674 ENSG00000258704 ENSG00000258793 ENSG00000258881 ENSG00000258941 ENSG00000258957 ENSG00000258999 ENSG00000259003 ENSG00000259054 ENSG00000259059 ENSG00000259060 ENSG00000259130 ENSG00000259132 ENSG00000259164 ENSG00000259228
ENSG00000259251 ENSG00000259288 ENSG00000259347 ENSG00000259354 ENSG00000259372 ENSG00000259424 ENSG00000259467 ENSG00000259522 ENSG00000259564 ENSG00000259595 ENSG00000259641 ENSG00000259685 ENSG00000259687 ENSG00000259709 ENSG00000259753 ENSG00000259826 ENSG00000259863 ENSG00000259943 ENSG00000260000 ENSG00000260057 ENSG00000260156 ENSG00000260170 ENSG00000260173 ENSG00000260209 ENSG00000260213
ENSG00000260219 ENSG00000260233 ENSG00000260249 ENSG00000260274 ENSG00000260281 ENSG00000260342 ENSG00000260404 ENSG00000260420 ENSG00000260430 ENSG00000260479 ENSG00000260493 ENSG00000260498 ENSG00000260526 ENSG00000260572 ENSG00000260608 ENSG00000260657 ENSG00000260669 ENSG00000260678 ENSG00000260729 ENSG00000260803 ENSG00000260861 ENSG00000260927 ENSG00000261017 ENSG00000261067 ENSG00000261071
ENSG00000261220 ENSG00000261227 ENSG00000261416 ENSG00000261423 ENSG00000261427 ENSG00000261431 ENSG00000261485 ENSG00000261553 ENSG00000261717 ENSG00000261886 ENSG00000262001 ENSG00000262099 ENSG00000262481 ENSG00000262583 ENSG00000262633 ENSG00000262660 ENSG00000262691 ENSG00000262879 ENSG00000263063 ENSG00000263212 ENSG00000263293 ENSG00000263307 ENSG00000263370 ENSG00000263620 ENSG00000263682
ENSG00000263809 ENSG00000263884 ENSG00000263917 ENSG00000263934 ENSG00000264148 ENSG00000264488 ENSG00000264538 ENSG00000264772 ENSG00000264920 ENSG00000265008 ENSG00000265316 ENSG00000266865 ENSG00000266955 ENSG00000266969 ENSG00000267001 ENSG00000267059 ENSG00000267110 ENSG00000267121 ENSG00000267140 ENSG00000267145 ENSG00000267174 ENSG00000267185 ENSG00000267228 ENSG00000267239 ENSG00000267280
ENSG00000267282 ENSG00000267299 ENSG00000267314 ENSG00000267325 ENSG00000267334 ENSG00000267375 ENSG00000267385 ENSG00000267395 ENSG00000267446 ENSG00000267475 ENSG00000267517 ENSG00000267518 ENSG00000267519 ENSG00000267581 ENSG00000267582 ENSG00000267598 ENSG00000267699 ENSG00000267737 ENSG00000267740 ENSG00000267751 ENSG00000267764 ENSG00000267858 ENSG00000267905 ENSG00000267986 ENSG00000268061
ENSG00000268133 ENSG00000268186 ENSG00000268267 ENSG00000268364 ENSG00000268643 ENSG00000268750 ENSG00000268784 ENSG00000268804 ENSG00000268849 ENSG00000268858 ENSG00000268889 ENSG00000269038 ENSG00000269054 ENSG00000269139 ENSG00000269243 ENSG00000269590 ENSG00000269749 ENSG00000269859 ENSG00000269921 ENSG00000269961 ENSG00000270084 ENSG00000270177 ENSG00000270269 ENSG00000270330 ENSG00000270344
ENSG00000270419 ENSG00000270591 ENSG00000270607 ENSG00000270673 ENSG00000270775 ENSG00000271040 ENSG00000271048 ENSG00000271253 ENSG00000271361 ENSG00000271380 ENSG00000271443 ENSG00000271495 ENSG00000271538 ENSG00000271680 ENSG00000271849 ENSG00000271853 ENSG00000271857 ENSG00000271880 ENSG00000271888 ENSG00000271938 ENSG00000271949 ENSG00000271991 ENSG00000272081 ENSG00000272172 ENSG00000272259
ENSG00000272273 ENSG00000272277 ENSG00000272282 ENSG00000272410 ENSG00000272438 ENSG00000272459 ENSG00000272523 ENSG00000272524 ENSG00000272525 ENSG00000272556 ENSG00000272562 ENSG00000272647 ENSG00000272662 ENSG00000272663 ENSG00000272677 ENSG00000272692 ENSG00000272721 ENSG00000272734 ENSG00000272762 ENSG00000272865 ENSG00000272869 ENSG00000272921 ENSG00000272931 ENSG00000272933 ENSG00000273004
ENSG00000273015 ENSG00000273049 ENSG00000273137 ENSG00000273154 ENSG00000273155 ENSG00000273179 ENSG00000273184 ENSG00000273189 ENSG00000273217 ENSG00000273249 ENSG00000273269 ENSG00000273270 ENSG00000273272 ENSG00000273331 ENSG00000273341 ENSG00000273345 ENSG00000273537 ENSG00000273674 ENSG00000273812 ENSG00000274154 ENSG00000274173 ENSG00000274259 ENSG00000274269 ENSG00000274381 ENSG00000274430
ENSG00000274760 ENSG00000274949 ENSG00000275198 ENSG00000275294 ENSG00000275386 ENSG00000275406 ENSG00000275559 ENSG00000275645 ENSG00000275646 ENSG00000275674 ENSG00000276089 ENSG00000276141 ENSG00000276302 ENSG00000276470 ENSG00000276528 ENSG00000276609 ENSG00000276678 ENSG00000276706 ENSG00000276718 ENSG00000276784 ENSG00000276991 ENSG00000277072 ENSG00000277108 ENSG00000277324 ENSG00000277427
ENSG00000277444 ENSG00000277465 ENSG00000277502 ENSG00000277599 ENSG00000277602 ENSG00000277782 ENSG00000277981 ENSG00000278013 ENSG00000278020 ENSG00000278050 ENSG00000278144 ENSG00000278643 ENSG00000278778 ENSG00000278822 ENSG00000278893 ENSG00000278922 ENSG00000278952 ENSG00000278982 ENSG00000279067 ENSG00000279140 ENSG00000279164 ENSG00000279174 ENSG00000279198 ENSG00000279227 ENSG00000279229
ENSG00000279300 ENSG00000279306 ENSG00000279320 ENSG00000279369 ENSG00000279396 ENSG00000279410 ENSG00000279430 ENSG00000279491 ENSG00000279498 ENSG00000279576 ENSG00000279584 ENSG00000279609 ENSG00000279613 ENSG00000279631 ENSG00000279691 ENSG00000279692 ENSG00000279708 ENSG00000279742 ENSG00000279775 ENSG00000279799 ENSG00000279840 ENSG00000279859 ENSG00000279884 ENSG00000279886 ENSG00000279901
ENSG00000279983 ENSG00000280014 ENSG00000280022 ENSG00000280104 ENSG00000280129 ENSG00000280134 ENSG00000280155 ENSG00000280161 ENSG00000280167 ENSG00000280177 ENSG00000280187 ENSG00000280194 ENSG00000280211 ENSG00000280217 ENSG00000280221 ENSG00000280233 ENSG00000280302 ENSG00000280303 ENSG00000280326 ENSG00000280331 ENSG00000280400 ENSG00000280426 ENSG00000280440 ENSG00000280607 ENSG00000280671
ENSG00000280890 ENSG00000280893 ENSG00000280916 ENSG00000280987 ENSG00000281010 ENSG00000281162 ENSG00000281311 ENSG00000281348 ENSG00000281501 ENSG00000281741 ENSG00000281769 ENSG00000282278 ENSG00000282827 ENSG00000282870 ENSG00000282988 ENSG00000282995 ENSG00000282996 ENSG00000283023 ENSG00000283142 ENSG00000283224 ENSG00000283263 ENSG00000283299 ENSG00000283411 ENSG00000283528 ENSG00000283549
ENSG00000283563 ENTPD1-AS1 ENTPD2 ENTPD3-AS1 ENTPD6 ENTR1 ENTREP3 EOGT EP300 EP400 EP400P1 EPB41 EPB41L2 EPB41L3 EPB41L4B EPB41L5 EPC1 EPC1-AS1 EPCIP-AS1 EPDR1 EPHA1 EPHA1-AS1 EPHB1 EPHB3 EPHB4
EPHB6 EPHX1 EPM2A EPN1 EPN2 EPOR EPS15 EPS8 ERAL1 ERAP1 ERBB3 ERBIN ERCC1 ERCC5 ERCC6L2 ERCC6L2-AS1 ERF ERGIC1 ERI1 ERI2 ERLEC1 ERLIN1 ERLIN2 ERMARD ERMN
ERMP1 ERN1 ERP29 ERRFI1 ERVK3-1 ESAM ESAM-AS1 ESCO1 ESCO2 ESF1 ESPL1 ESPNL ESRP1 ESRRA ESS2 ESYT1 ESYT2 ETF1 ETFDH ETS1 ETS2 ETV2 ETV3 ETV4 ETV5
ETV6 EVA1A-AS EVA1C EVI2A EVI2B EVI5L EVPLL EWSR1 EXD2 EXD3 EXO1 EXOC2 EXOC3 EXOC3L1 EXOC5 EXOC7 EXOC8 EXOSC3 EXOSC4 EXOSC5 EXOSC6 EXOSC8 EXPH5 EXT1 EXTL3
EXTL3-AS1 EYS EZH2 EZR F12 F2R F2RL1 F2RL3 F3 FA2H FAAP20 FAAP24 FABP3 FABP5P3 FADD FADS1 FAF1 FAF2 FAHD1 FAM107B FAM111A FAM117A FAM117B FAM120B FAM124A
FAM131B-AS2 FAM133B FAM133GP FAM13A FAM151B-DT FAM156A FAM157A FAM162A FAM167A FAM171A2 FAM174C FAM177B FAM184A FAM187A FAM193B FAM20B FAM20C FAM216B FAM217B FAM21EP FAM220A FAM222A FAM222B FAM227B FAM228B
FAM3C FAM43A FAM47E FAM76A FAM78A FAM86DP FAM86EP FAM86JP FAM86KP FAM88B FAM89B FAM8A1 FANCA FANCD2 FANCI FAR1 FAR2 FAR2-AS1 FASN FASTK FASTKD5 FAT1 FAT3 FBH1 FBRS
FBXL13 FBXL17 FBXL19 FBXL2 FBXL20 FBXL3 FBXL5 FBXL8 FBXO11 FBXO15 FBXO16 FBXO2 FBXO24 FBXO28 FBXO31 FBXO34 FBXO34-AS1 FBXO36 FBXO38 FBXO41 FBXO42 FBXO43 FBXO45 FBXO48 FBXO5
FBXO6 FBXO8 FBXO9 FBXW2 FBXW5 FBXW7 FBXW8 FBXW9 FCAMR FCGR1A FCGR1BP FCGRT FCHO1 FCHO2 FCHSD2 FCMR FCRLB FDXACB1 FEM1A FEM1B FER FER1L4 FERMT2 FERMT3 FERRY3
FES FFAR2 FFAR3 FFAR4 FGD2 FGD4 FGD6 FGF1 FGF18 FGF8 FGF9 FGFBP2 FGFR1 FH FHAD1 FHIP2A FHL1P1 FHL2 FHL3 FIBP FIGNL1 FIP1L1 FIRRE FIRRM FIS1
FITM2 FJX1 FKBP10 FKBP14 FKBP7 FKBP8 FKBPL FLAD1 FLG-AS1 FLI1 FLII FLJ33534 FLJ38576 FLNA FLNB FLOT1 FLRT3 FLT3 FLT3LG FLVCR2 FMC1 FMC1-LUC7L2 FMNL1 FMNL3 FMO4
FMO5 FN3KRP FNDC3A FNDC3B FNIP1 FNTA FNTB FOCAD FOCAD-AS1 FOS FOSB FOSL1 FOSL2 FOSL2-AS1 FOXA1 FOXJ2 FOXJ3 FOXK1 FOXK2 FOXN2 FOXN3 FOXO3 FOXO4 FOXP1 FPGS
FPR1 FPR2 FRA10AC1 FRAT1 FRAT2 FRG1 FRG1-DT FRG1HP FRMD5 FRMD6 FRMD8 FRS2 FRS3 FRY FRYL FSAF1 FSCN1 FSCN3 FSD1L FSD2 FST FSTL3 FTCD FTCDNL1 FTH1
FTL FTO FTSJ3 FUBP1 FUBP3 FUCA1 FURIN FXN FXYD1 FXYD2 FXYD5 FXYD6 FXYD7 FYB1 FYTTD1 FZD1 FZD2 FZD5 FZD7 G2E3 G3BP1 G6PC3 G6PD GAB1 GAB3
GABARAP GABARAPL1 GABBR1 GABPA GABPB1 GABPB2 GABRE GAD1 GADD45A GADD45B GADD45GIP1 GAK GALC GALE GALK1 GALK2 GALNS GALNT10 GALNT11 GALNT12 GALNT2 GALNT4 GALNT9 GANC GAPDH
GAPDHP16 GAPT GAREM1 GAREM2 GARIN5B GARNL3 GARRE1 GARS1 GART GAS2L1 GAS2L3 GAS5 GAS6 GAS6-DT GAS7 GASK1B GASK1B-AS1 GATA3 GATA3-AS1 GATA6 GATA6-AS1 GATAD1 GATAD2A GATC GATD1-DT
GATM GBA1 GBF1 GCC1 GCDH GCFC2 GCLC GCLM GCN1 GCNT1 GDE1 GDF15 GDF5 GDF9 GDI1 GDI2 GDPD1 GDPGP1 GEM GEMIN4 GEMIN5 GEMIN7 GET3 GET4 GFI1
GFI1B GFM1 GFM2 GFPT1 GFPT2 GFUS GGA1 GGA3 GGN GGNBP2 GGPS1 GGT1 GGT7 GH1 GHDC GHET1 GHITM GHRHR GHRLOS GID8 GIHCG GIN1 GINM1 GINS1 GINS3
GINS4 GIPC1 GIPC2 GIT1 GK GKAP1 GLA GLI1 GLI4 GLIPR1 GLIPR1L1 GLIPR1L2 GLIS2-AS1 GLIS3 GLOD4 GLRA1 GLRX2 GLRX3 GLRX5 GLS GLT8D2 GLTC1 GLTP GLUD1 GLUD1P2
GLUD1P3 GLUL GLYATL1-AS1 GLYCTK GMCL1 GMEB2 GMFB GMFG GMIP GMNN GMPS GNA15 GNA15-DT GNAI1 GNAI2 GNAI3 GNAL GNAS GNAT1 GNB1L GNB2 GNB5 GNE GNG2 GNG5
GNL1 GNL3 GNPAT GNPDA2 GNPTAB GOLGA3 GOLGA4 GOLGA5 GOLGA7 GOLIM4 GOLM2 GOLPH3L GOLT1A GOLT1B GON7 GORASP2 GOSR1 GOSR2 GOT2 GPAA1 GPAM GPAT3 GPATCH2 GPATCH3 GPATCH4
GPBP1 GPBP1L1 GPCPD1 GPI GPLD1 GPN3 GPNMB GPR107 GPR108 GPR132 GPR137 GPR141 GPR160 GPR162 GPR17 GPR176 GPR176-DT GPR180 GPR3 GPR35 GPR39 GPR85 GPRC5A GPRC5B GPRC5C
GPS2 GPSM3 GPT2 GPX1 GPX4 GPX8 GRAMD1A GRAMD1B GRAMD1C GREB1 GRHL3 GRHPR GRIFIN GRIK1-AS3 GRIK4 GRIN3B GRINA GRK2 GRK4 GRK5 GRK6 GRN GRPEL2 GRSF1 GRWD1
GSAP GSE1 GSK3B GSK3B-DT GSN GSN-AS1 GSPT1 GSR GSS GSTA4 GSTCD GSTM1 GSTO1 GSTO2 GTF2A1 GTF2A1-AS1 GTF2A2 GTF2B GTF2F2 GTF2H2C GTF2H3 GTF2H4 GTF2I GTF2IP12 GTF2IRD1
GTF2IRD1P1 GTF2IRD2B GTF3C3 GTF3C4 GTF3C5 GTF3C6 GTPBP1 GTPBP3 GTPBP4 GTSE1 GTSE1-DT GTSF1 GUCD1 GUSB GUSBP2 GVQW3 GYG1 GYS1 GZF1 H1-10 H1-2 H1-4 H1-5 H1-9P H2AC12
H2AC13 H2AC14 H2AC15 H2AC17 H2AC20 H2AC21 H2AC25 H2AC4 H2AC6 H2AC7 H2AC8 H2AZ1 H2AZ2 H2AZ2-DT H2BC11 H2BC12 H2BC13 H2BC14 H2BC15 H2BC17 H2BC18 H2BC21 H2BC26 H2BC3 H2BC4
H2BC5 H2BC7 H2BC8 H2BC9 H3-3B H3C10 H3C11 H3C12 H3C13 H3C4 H3C7 H3C9P H3P3 H4C1 H4C11 H4C12 H4C13 H4C2 H4C3 H4C4 H4C5 H4C6 H4C8 H6PD HACD3
HACL1 HAGH HAL HAPSTR1 HARBI1 HARS1 HARS2 HAS3 HASPIN HAT1 HAUS2 HAUS4 HAUS5 HAUS5-DT HAUS7 HAUS8 HAX1 HBP1 HCAR2 HCAR3 HCFC1 HCFC1-AS1 HCFC1R1 HCFC2 HCG20
HCG27 HCK HCN3 HCP5 HDAC10 HDAC11 HDAC2 HDAC4 HDAC4-AS1 HDAC5 HDAC7 HDAC9 HDDC3 HDGF HDGFL2 HDGFL3 HDHD2 HDLBP HEATR1 HEATR5A HEATR5A-DT HEBP2 HECTD1 HECTD2 HECTD3
HECTD4 HECW2 HEIH HELQ HELZ HELZ2 HEMK1 HEMK2 HENMT1 HERC1 HERC3 HERC5 HERC6 HERPUD1 HERPUD2 HERPUD2-AS1 HES4 HES6 HEXA HEXA-AS1 HEXIM1 HEXIM2 HEY1 HGD HGFAC
HHAT HHEX HIBADH HIBCH HIC1 HID1 HIF1A HIF1AN HIKESHI HILPDA HILPDA-AS1 HINT1 HINT3 HIPK1 HIPK1-AS1 HIPK2 HIPK3 HIRA HIRIP3 HIST1H3B HIST2H2AA3 HIVEP1 HJV HK1 HK2
HLA-DMA HLCS HLCS-AS1 HLX HLX-AS1 HM13-AS1 HM13-IT1 HMBOX1 HMBS HMG20A HMGA1 HMGA2 HMGB1 HMGB2 HMGCL HMGCR HMGN1 HMGN4 HMGN5 HMOX1 HMX2 HMX3 HNF4A-AS1 HNMT HNRNPA0
HNRNPA1 HNRNPA2B1 HNRNPA3 HNRNPAB HNRNPC HNRNPD HNRNPDL HNRNPF HNRNPH2 HNRNPH3 HNRNPK HNRNPL HNRNPLL HNRNPU HNRNPUL1 HOMER2 HOMER3 HOOK2 HOTAIRM1 HOXA1 HOXA10 HOXA10-AS HOXA10-HOXA9 HOXA13 HOXA4
HOXA6 HOXA7 HOXA9 HOXB5 HOXB9 HOXC10 HOXC4 HOXC5 HOXC9 HPCAL1 HPS4 HPX HRCT1 HRH1 HRH2 HS1BP3 HS3ST3B1 hsa-mir-423 HSD11B1L HSD17B11 HSD17B14 HSD17B6 HSD3B7 HSD52 HSF2BP
HSH2D HSP90AA1 HSP90AB1 HSP90B1 HSPA4 HSPA5-DT HSPA6 HSPA8 HSPB1 HSPB6 HSPD1 HSPE1 HSPE1-MOB4 HSPG2 HTD2 HTR1A HTR1D HTR5A HTR7 HTR7P1 HTRA2 HUS1 HYAL3 HYCC1 HYCC2
IARS1 IBA57 IBA57-DT ICA1 ICA1L ICAM1 ICAM3 ICE1 ICE2 ID2 ID2-AS1 ID3 IDE IDH1 IDH1-AS1 IDH2 IDH3A IDH3B IDI1 IDS IDUA IER2 IER3IP1 IER5 IER5L
IFFO1 IFFO2 IFI16 IFI35 IFITM2 IFNGR2 IFT122 IFT20 IFT27 IFT38 IFT46 IFT52 IFT56 IFT74 IFT80 IFTAP IGF1 IGF1R IGF2BP2 IGF2BP3 IGF2R IGFBP3 IGFL4 IGFLR1 IGHMBP2
IGHV1-3 IGKC IGLV1-51 IGLV2-8 IGLV3-10 IGLV3-19 IGLV3-32 IGLV3-9 IGLVV-66 IKBKE IKBKG IKZF1 IKZF3 IKZF5 IL10 IL10RA IL10RB IL11 IL12A IL12B IL12RB1 IL17D IL17RD IL18R1 IL1RAP
IL1RN IL21R IL23A IL24 IL2RG IL31RA IL34 IL3RA IL4I1 IL5 IL5RA IL6 IL6R IL6R-AS1 IL6ST IL7R ILDR2 ILF2 ILF3 ILF3-DT ILK IMMP2L IMMT IMP3 IMP4
IMPA1 IMPA2 IMPACT IMPDH1 IMPG1 INAFM1 INAVA ING1 ING2 ING2-DT ING5 INHBA INHBE INKA1 INKA2 INO80 INO80B INO80B-WBP1 INO80C INO80D INO80E INPP1 INPP5A INPP5B INPP5D
INPP5E INPP5F INPP5K INPPL1 INSIG1 INSIG1-DT INSR INTS1 INTS10 INTS12 INTS14 INTS15 INTS2 INTS4 INTS5 INTS6 INTS6-AS1 INTS7 INTS9 INTU IPCEF1 IPMK IPO11 IPO13 IPO4
IPO8 IPO9 IPO9-AS1 IPPK IQCE IQCH IQCH-AS1 IQCM IQCN IQGAP1 IQGAP2 IQSEC1 IQSEC3 IRAG1-AS1 IRAG2 IRAK1 IRF1 IRF2 IRF2-DT IRF2BP1 IRF2BP2 IRF2BPL IRF5 IRF7 IRF8
IRF9 IRGQ IRS2 IRX3 IRX5 ISCU ISG15 ISG20 ISG20L2 ISL2 ISLR2 ISOC1 ISOC2 ISY1 ISY1-RAB43 ITFG2 ITFG2-AS1 ITGA2B ITGA3 ITGA4 ITGA5 ITGA6 ITGA7 ITGA9 ITGAE
ITGAL ITGAM ITGAV ITGB1 ITGB1-DT ITGB2 ITGB3 ITGB3BP ITGB4 ITGB5 ITGB7 ITIH4 ITLN2 ITM2C ITPA ITPK1 ITPKB-IT1 ITPKC ITPR1 ITPR2 ITPRIP ITPRIPL2 ITSN2 IVNS1ABP IZUMO4
JADE1 JADE2 JAG1 JAGN1 JAK2 JAKMIP2-AS1 JARID2 JARID2-AS1 JKAMP JMJD1C JMJD4 JMJD6 JMJD8 JOSD1 JPH1 JPX JRK JUN JUNB JUND KANK2 KANSL1 KANSL1-AS1 KANSL2 KANSL3
KANTR KAT5 KAT6A KAT6B KAT7 KAT8 KATNAL2 KATNB1 KATNBL1 KAZALD1 KAZALD1-DT KBTBD11 KBTBD11-AS1 KBTBD11-OT1 KBTBD2 KBTBD4 KBTBD6 KBTBD6-DT KBTBD7 KCNAB2 KCNB1 KCND1 KCNE1 KCNH1 KCNH2
KCNH3 KCNH4 KCNIP2 KCNIP3 KCNJ11 KCNJ2 KCNK5 KCNN2 KCNN4 KCNQ1OT1 KCP KCTD10 KCTD11 KCTD12 KCTD13 KCTD14 KCTD15 KCTD18 KCTD2 KCTD20 KCTD21-AS1 KCTD3 KCTD5 KCTD7 KCTD9
KDELR1 KDM1A KDM2A KDM3A KDM3B KDM4A KDM4B KDM5A KDM5B KDM5C KDM6B KDSR KEAP1 KHDC1 KHK KHNYN KHSRP KIAA0319 KIAA0319L KIAA0513 KIAA0753 KIAA0930 KIAA1143 KIAA1191 KIAA1328
KIAA1671 KIAA2013 KICS2 KIF15 KIF16B KIF18A KIF18B KIF1B KIF20B KIF26A KIF26B KIF3B KIF3C KIF9 KIFBP KIFC1 KIFC2 KIFC3 KIRREL3 KIZ KLC1 KLC2 KLC4 KLF10 KLF13
KLF16 KLF2 KLF2-DT KLF3 KLF4 KLF5 KLF6 KLF7 KLHDC8B KLHL18 KLHL2 KLHL20 KLHL21 KLHL22 KLHL25 KLHL25P1 KLHL26 KLHL32 KLHL4 KLHL42 KLHL5 KLHL7 KLHL9 KLLN KLRG1
KLRK1 KMO KMT2A KMT2B KMT2C KMT2D KMT2E KMT5A KMT5B KMT5C KNL1 KNSTRN KPNA1 KPNA3 KPNA4 KPNB1 KPNB1-DT KPTN KRIT1 KRR1 KRT18 KRT23 KRT7 KRT8 KRT80
KRTAP2-3 KRTAP2-4 KRTDAP KSR1 KYNU L3HYPDH L3MBTL3 LACC1 LACTB2-AS1 LAIR1 LAMA1 LAMA2 LAMC1 LAMTOR1 LAMTOR2 LAMTOR5 LAMTOR5-AS1 LANCL2 LAPTM4B LAPTM5 LARP1 LARP1B LARP4B LARP4B-DT LARS2
LAS1L LASP1 LAT LAT2 LATS1 LAX1 LBHD1 LBX2 LCE3A LCMT2 LCOR LCORL LCP1 LCP2 LCT-AS1 LDAH LDC1P LDHA LDLR LDLRAD4 LEKR1 LEMD1 LEMD2 LENG1 LEO1
LERFS LETM2 LETMD1 LGALS1 LGALS2 LGALS3 LGI4 LGR4 LGR6 LHFPL2 LHX2 LHX3 LHX9 LIAS LIG4 LILRA1 LILRA2 LILRB1 LILRB4 LIMCH1 LIMD1 LIMD2 LIMK2 LIMS1 LIN37
LIN54 LIN7B LIN7C LINC00112 LINC00161 LINC00229 LINC00240 LINC00327 LINC00339 LINC00467 LINC00471 LINC00473 LINC00479 LINC00484 LINC00574 LINC00602 LINC00620 LINC00629 LINC00632 LINC00656 LINC00667 LINC00706 LINC00853 LINC00857 LINC00869
LINC00877 LINC00886 LINC00910 LINC00921 LINC00922 LINC00926 LINC00933 LINC00941 LINC00973 LINC01010 LINC01013 LINC01089 LINC01116 LINC01126 LINC01132 LINC01140 LINC01145 LINC01149 LINC01159 LINC01251 LINC01258 LINC01270 LINC01271 LINC01275 LINC01285
LINC01348 LINC01350 LINC01353 LINC01359 LINC01363 LINC01366 LINC01392 LINC01399 LINC01409 LINC01426 LINC01460 LINC01465 LINC01485 LINC01502 LINC01537 LINC01547 LINC01569 LINC01589 LINC01600 LINC01607 LINC01623 LINC01635 LINC01664 LINC01679 LINC01686
LINC01716 LINC01730 LINC01775 LINC01778 LINC01779 LINC01780 LINC01852 LINC01890 LINC01902 LINC01931 LINC01960 LINC01962 LINC01990 LINC02018 LINC02026 LINC02028 LINC02029 LINC02068 LINC02090 LINC02093 LINC02098 LINC02168 LINC02218 LINC02236 LINC02256
LINC02268 LINC02274 LINC02288 LINC02324 LINC02352 LINC02366 LINC02377 LINC02410 LINC02434 LINC02453 LINC02454 LINC02458 LINC02518 LINC02552 LINC02593 LINC02608 LINC02614 LINC02615 LINC02641 LINC02642 LINC02683 LINC02709 LINC02724 LINC02733 LINC02762
LINC02800 LINC02831 LINC02843 LINC02846 LINC02863 LINC02870 LINC02901 LINC02909 LINC02944 LINC02980 LINC02982 LINC03011 LINC03014 LINC03015 LINC03016 LINC03023 LINC03033 LINC03040 LINC03143 LINC03146 LINC03235 LINS1 LIPT1 LITAF LIX1
LLGL2 LMBR1 LMBRD1 LMLN LMNA LMNB1 LMNB1-DT LMO1 LMO2 LMO4 LMTK2 LNC-LBCS LNCATV LNCOC1 LNCTAM34A LNP1 LNPEP LNX2 LOC100130357 LOC100130612 LOC100131041 LOC100288637 LOC100506235 LOC100506474 LOC100507053
LOC100507250 LOC100507562 LOC100652758 LOC101926907 LOC101927018 LOC101927344 LOC101927413 LOC101927588 LOC101927608 LOC101927661 LOC101927687 LOC101927702 LOC101927822 LOC101927839 LOC101928053 LOC101928093 LOC101928389 LOC101928782 LOC101928796 LOC101928893 LOC101929408 LOC101929488 LOC101929566 LOC101929609 LOC101929657
LOC102546299 LOC102723971 LOC102724087 LOC105274304 LOC105369167 LOC105369306 LOC105369728 LOC105369908 LOC105370024 LOC105370047 LOC105370489 LOC105370777 LOC105370947 LOC105371062 LOC105371240 LOC105371789 LOC105372165 LOC105372430 LOC105372705 LOC105372988 LOC105373496 LOC105374235 LOC105374780 LOC105374796 LOC105374901
LOC105375070 LOC105375878 LOC105375903 LOC105375924 LOC105376314 LOC105376892 LOC105378482 LOC107984948 LOC117779438 LOC122526780 LOC124900188 LOC124900192 LOC124900217 LOC124900256 LOC124900275 LOC124900311 LOC124900316 LOC124900372 LOC124900414 LOC124900421 LOC124900516 LOC124900554 LOC124901508 LOC124901582 LOC124902629
LOC124902860 LOC124902923 LOC124903031 LOC124903523 LOC124903629 LOC124903852 LOC124903931 LOC124904411 LOC124904522 LOC124904642 LOC124904695 LOC124904769 LOC124904795 LOC124904890 LOC124904917 LOC124905119 LOC124905134 LOC124905170 LOC124906013 LOC124906209 LOC124909376 LOC127814295 LOC284788 LOC388282 LOC389602
LOC613206 LOC730668 LOH12CR2 LONP1 LONP2 LONRF1 LONRF3 LOXHD1 LPAR1 LPCAT3 LPCAT4 LPGAT1 LPGAT1-AS1 LPIN1 LPIN2 LPIN3 LPXN LRBA LRCH4 LRG1 LRIG1 LRIG2 LRIG2-DT LRIG3 LRMDA
LRP1 LRP10 LRP3 LRP4 LRP6 LRR1 LRRC20 LRRC23 LRRC27 LRRC28 LRRC37A3 LRRC37A5P LRRC41 LRRC46 LRRC47 LRRC49 LRRC56 LRRC57 LRRC58 LRRC59 LRRC63 LRRC71 LRRC77P LRRC8C LRRC8C-DT
LRRC8D LRRD1 LRRFIP1 LRRK2 LSG1 LSM11 LSM14A LSM14B LSM2 LSM4 LSM5 LSM7 LSM8 LSP1 LSS LST1 LTA4H LTAP1 LTB4R LTB4R2 LTBP1 LTBP3 LTBP4 LTBR LTC4S
LUC7L LUC7L2 LUC7L3 LUCAT1 LURAP1L-AS1 LUZP1 LY6G5C LY6K LY75 LY86 LY9 LYL1 LYPD1 LYPLAL1 LYPLAL1-DT LYSMD1 LYSMD3 LYST LZIC LZTFL1 LZTR1 LZTS2 LZTS3 M1AP M6PR
MACF1 MACIR MACO1 MACROD1 MACROH2A1 MAD1L1 MAD2L1 MAD2L1BP MAD2L2 MADCAM1 MADD MAEL MAF1 MAFA MAFB MAFF MAFG MAFK MAGEF1 MAGI3 MAGIX MAGOH MAGOH-DT MAGOHB MAIP1
MAK16 MALAT1 MALT1 MAML1 MAML2 MAML3 MAN1A2 MAN1C1 MAN2A1 MAN2C1 MANBAL MANCR MANF MAP1B MAP1LC3B MAP1S MAP2K1 MAP2K2 MAP2K3 MAP2K5 MAP2K5-DT MAP3K1 MAP3K12 MAP3K14 MAP3K20
MAP3K3 MAP3K4 MAP3K4-AS1 MAP3K5 MAP3K6 MAP3K7 MAP3K7CL MAP4 MAP4K3 MAP4K3-DT MAP4K4 MAP4K5 MAP6D1 MAP7D1 MAPDA MAPK1 MAPK12 MAPK14 MAPK1IP1L MAPK3 MAPK6 MAPK6-DT MAPK7 MAPK8 MAPK8IP2
MAPK8IP3 MAPKAPK3 MAPKAPK5 MAPKAPK5-AS1 MAPKBP1 MARCHF1 MARCHF10 MARCHF2 MARCHF4 MARCHF6 MARCHF6-DT MARCHF7 MARF1 MARK4 MAST1 MASTL MAT2A MAT2B MATCAP2 MATK MATN1 MAZ MB MBD3 MBD3L1
MBD4 MBD6 MBLAC2 MBNL1 MBNL1-AS1 MBNL3 MBOAT1 MBP MBTD1 MBTPS1 MBTPS2 MC5R MCAM MCC MCCC1 MCCD1 MCEE MCEMP1 MCF2L2 MCL1 MCM3AP MCM3AP-AS1 MCM4 MCM5 MCM7
MCM8-AS1 MCMBP MCRIP1 MCRIP2 MCTP1 MCTS1 MDC1 MDFIC MDH2 MDK MDM2 MDM4 MDP1 ME1 ME2 MEAK7 MECP2 MECR MED1 MED12L MED13 MED13L MED14 MED15 MED18
MED19 MED20 MED22 MED23 MED24 MED26 MED28 MED28-DT MED30 MED4 MED9 MEF2A MEF2C MEF2D MEGF10 MEGF8 MEIG1 MEIKIN MEIS1 MEIS2 MELTF-AS1 MEMO1 MERTK MEST MET
METAP1 METAP1D METAP2 Metazoa_SRP METRNL METTL13 METTL15 METTL16 METTL18 METTL21A METTL23 METTL25 METTL26 METTL2A METTL2B METTL3 METTL4 METTL5 METTL8 METTL9 MEX3C MFAP1 MFAP2 MFAP4 MFF
MFF-DT MFGE8 MFNG MFSD1 MFSD12 MGAT1 MGAT4A MGAT4B MGAT5 MGAT5B MGLL MGME1 MGRN1 MGST1 MHENCR MIA2 MIA2-AS1 MIAT MIATNB MIB1 MICA MICAL1 MICAL2 MICAL3 MICALL1
MICB MICOS13 MICU2 MID1IP1 MIDEAS MIDN MIEN1 MIER2 MIF MIF4GD MIF4GD-DT MILIP MINCR MIPEP MIPEPP3 MIR100HG MIR1238 MIR1284 MIR1302-3 MIR1322 MIR142HG MIR153-1 MIR1538 MIR155HG MIR181A2HG
MIR191 MIR193A MIR193BHG MIR194-2HG MIR199B MIR200C MIR200CHG MIR210 MIR210HG MIR2113HG MIR219A1 MIR223HG MIR22HG MIR23A MIR27A MIR3124 MIR3143 MIR3154 MIR3155A MIR3181 MIR3185 MIR3188 MIR3189 MIR3190 MIR3193
MIR3199-2 MIR3202-2 MIR320A MIR345 MIR3613 MIR3661 MIR3680-2 MIR3681HG MIR378D2HG MIR3913-1 MIR3928 MIR3939 MIR3945HG MIR3972 MIR425 MIR4287 MIR4293 MIR4421 MIR4425 MIR4449 MIR4453HG MIR4479 MIR4482 MIR4492 MIR449C
MIR4500HG MIR4512 MIR4515 MIR4519 MIR4521 MIR4522 MIR4525 MIR4530 MIR4645 MIR4655 MIR4672 MIR4674 MIR4706 MIR4710 MIR4727 MIR4754 MIR4999 MIR5087 MIR5091 MIR5188 MIR5194 MIR548AW MIR548C MIR567 MIR5695
MIR5696 MIR5708 MIR5787 MIR584 MIR6077 MIR6090 MIR616 MIR619 MIR638 MIR6781 MIR6813 MIR6815 MIR6853 MIR6860 MIR7-3 MIR7-3HG MIR7155 MIR759 MIR762HG MIR7845 MIR7850 MIR7974 MIR99AHG MIRLET7I MIRLET7IHG
MIS12 MIS18BP1 MISO1 MISP3 MITD1 MIX23 MKKS MKLN1 MKLN1-AS MKNK1 MKNK2 MKRN1 MKRN2 MLEC MLF2 MLH1 MLLT1 MLLT10 MLX MLXIP MLXIPL MMACHC MMP11 MMP16 MMP17
MMP19 MMP25 MMRN2 MMS19 MMS22L MNAT1 MND1 MNDA MNT MOB1A MOB3A MOB3B MOB4 MOCOS MOCS3 MOK MON1A MON2 MORF4L1 MORF4L2 MORN4 MOV10L1 MPC1 MPG MPHOSPH10
MPHOSPH9 MPLKIP MPND MPO MPPE1 MPRIP MPST MPV17 MPV17L2 MPZL1 MRAS MRFAP1 MRFAP1L1 MRGBP MRGPRG-AS1 MRM1 MRM2 MRM3 MRO MROCKI MROH1 MROH5 MRPL1 MRPL10 MRPL11
MRPL12 MRPL13 MRPL15 MRPL16 MRPL17 MRPL19 MRPL20 MRPL21 MRPL27 MRPL3 MRPL30 MRPL32 MRPL33 MRPL34 MRPL36 MRPL38 MRPL39 MRPL4 MRPL40 MRPL44 MRPL48 MRPL51 MRPL53 MRPL55 MRPL58
MRPL9 MRPS11 MRPS12 MRPS14 MRPS16 MRPS17 MRPS18C MRPS2 MRPS21 MRPS23 MRPS24 MRPS27 MRPS31 MRPS31P5 MRPS33 MRPS34 MRPS35 MRPS5 MRPS9-AS1 MRTFA MS4A14 MS4A3 MS4A4E MS4A6A MS4A7
MSANTD3 MSANTD4 MSC-AS1 MSH3 MSH5 MSH5-SAPCD1 MSH6 MSI2 MSL1 MSL2 MSMO1 MSN MSR1 MSRB1 MSX1 MT1E MT1F MT2A MTA2 MTA3 MTARC1 MTBP MTCH1 MTCL2 MTCP1
MTDH MTERF1 MTERF4 MTF1 MTF2 MTFP1 MTFR2 MTG1 MTHFD1L MTHFD2 MTHFD2L MTHFS MTIF2 MTLN MTM1 MTMR10 MTMR2 MTMR4 MTMR7 MTMR9 MTO1 MTOR MTRES1 MTREX MTRFR
MTSS2 MTX1 MTX2 MUC1 MUC12-AS1 MUC13 MUCL1 MUS81 MX1 MX2 MXD1 MXI1 MXRA7 MXRA8 MYADM MYB MYBPC1 MYBPH MYC MYCBP2 MYCL MYCN MYD88 MYDGF MYEOV
MYG1 MYH9 MYL11 MYL12A MYL6 MYL6B MYL6B-AS1 MYLIP MYNN MYO15B MYO18A MYO18B MYO19 MYO1B MYO1C MYO1F MYO1G MYO9B MYOF MYOM1 MYOM2 MYOM3 MYRF MZT2A N4BP1
N4BP2 N4BP2L1 NAA10 NAA11 NAA16 NAA20 NAA25 NAA50 NAA50P2 NAA60 NAA80 NAB1 NAB2 NABP1 NABP2 NACA NACC1 NACC2 NADK NAE1 NAGK NAGPA NAIF1 NALT1 NANOS3
NANS NAPA NAPEPLD NAPG NAPSB NARS1 NAT10 NAT14 NAT9 NAV2 NBAS NBEAL2 NBN NBPF12 NBPF26 NBPF9 NBR2 NCALD NCAM1 NCAM1-AS2 NCAM2 NCAPD2 NCBP2 NCBP2AS2 NCBP2L
NCBP3 NCEH1 NCF2 NCF4 NCKAP5L NCKIPSD NCLN NCOA2 NCOA3 NCOA4 NCOA5 NCOA6 NCOA7 NCOR1 NCR3 NCR3LG1 NCSTN NDC1 NDC80 NDE1 NDRG1 NDRG2 NDST1 NDST3 NDUFA10
NDUFA11 NDUFA12 NDUFA13 NDUFA6 NDUFA6-DT NDUFA7 NDUFA9 NDUFAB1 NDUFAF1 NDUFAF3 NDUFAF5 NDUFAF6 NDUFAF7 NDUFAF8 NDUFB1 NDUFB11 NDUFB3 NDUFB7 NDUFB9 NDUFC1 NDUFC2 NDUFC2-KCTD14 NDUFS1 NDUFS2 NDUFS3
NDUFS4 NDUFS6 NDUFS7 NDUFS8 NDUFV2 NDUFV2-AS1 NEAT1 NECAB2 NECAB3 NECAP2 NECTIN1 NECTIN2 NEDD1 NEDD4 NEDD4L NEDD9 NEGR1 NEIL1 NEIL3 NEK1 NEK3 NEK4 NEK5 NEK6 NEK8
NELFA NELFB NELFE NEMF NEMP1 NEMP2 NEMP2-DT NES NETO2 NEU1 NEU3 NEU4 NEURL2 NEURL3 NEUROG3 NF1 NF2 NFAT5 NFATC1 NFATC2 NFATC2IP NFATC3 NFE2 NFE2L1 NFE2L1-DT
NFE2L2 NFE4 NFIA NFIL3 NFIX NFKB1 NFKB2 NFKBIA NFKBID NFKBIL1 NFKBIZ NFX1 NFYB NFYC NGLY1 NGRN NHEJ1 NHLRC2 NHLRC3 NHSL1 NIBAN1 NIBAN2 NIBAN3 NIF3L1 NIFK-AS1
